microRNA: hsa-miR-27a-3p (part 4 of 4)
Species: Homo sapiens
Database: DIANA-TarBase v9

Targets supported by qCLASH, continued:
ZNF468 GABARAPL1 C6orf136 AP5Z1 KMT5A SLC25A1 FPGT-TNNI3K RPL36A LEPROT NCAPG2 ZNF212 CERK RPS18 FBXO7
